(S)-Ketorolac
Homo sapiens, Probes & Drugs

Targets (4):
- CDC42 (cell division cycle 42): cellular pActivity 5.97
- PTGS1 (prostaglandin-endoperoxide synthase 1): biochemical pActivity 6.34
- PTGS2 (prostaglandin-endoperoxide synthase 2): biochemical pActivity 5.84
- RAC1 (Rac family small GTPase 1): cellular pActivity 6.24
